NONMMUG004800
Mus musculus, miEAA, NPInter mature

microRNAs (3):
mmu-miR-188-5p, mmu-miR-205-5p, mmu-miR-582-5p
